Disease: amino acid metabolic disorder
Species: Rattus norvegicus
Database: Rat Genome Database disease ontology annotations
Description: An inherited metabolic disorder that is characterized by impaired synthesis and degradation of amino acids.
Identifier: DOID:9252
Synonyms: amino acid metabolism, inborn error; amino acid metabolism, inborn errors; Amino Acid Metabolism, Inherited Disorders; Congenital Amino Acidopathy; inborn amino acid metabolism disorders; inborn amino acidopathies
Parent terms: is a inherited metabolic disorder
Child terms with annotated genes: hypermethioninemia (4); 2-hydroxyglutaric aciduria (4); serine deficiency (3); methylmalonic aciduria and homocystinuria type cblG (1); adenylosuccinase lyase deficiency (1); cerebral creatine deficiency syndrome (6); hydroxyprolinemia (1); organic acidemia (58); GABA aminotransferase deficiency (1); succinic semialdehyde dehydrogenase deficiency (1); gamma-amino butyric acid metabolism disorder (3); multiple acyl-CoA dehydrogenase deficiency (8); lysinuric protein intolerance (1); dicarboxylic aminoaciduria (1); Brunner syndrome (1); 3-hydroxyisobutryl-CoA hydrolase deficiency (2); CASGID syndrome (1); diphthamide deficiency syndrome (4); mitochondrial short-chain enoyl-CoA hydratase 1 deficiency (1); 3-hydroxy-3-methylglutaryl-CoA lyase deficiency (1); neurodevelopmental disorder with spastic paraplegia and microcephaly (1); neurodevelopmental disorder with cardiomyopathy, spasticity, and brain abnormalities (1); congenital glutamine deficiency (1); developmental and epileptic encephalopathy 116 (2); immunodeficiency, developmental delay, and hypohomocysteinemia (1); mitochondrial DNA depletion syndrome 5 (2); hyperprolinemia (3); glutathione synthetase deficiency (1); tetrahydrobiopterin (BH4)-deficient hyperphenylalaninemia (5); HMG-CoA synthase 2 deficiency (1); oxoglutarate dehydrogenase deficiency (2); dimethylglycine dehydrogenase deficiency (1); aromatic L-amino acid decarboxylase deficiency (1); branched-chain keto acid dehydrogenase kinase deficiency (1); cystathioninuria (1); gamma-glutamyl transpeptidase deficiency (1); pentosuria (1); fumarase deficiency (1); isolated sulfite oxidase deficiency (2); 2-aminoadipic 2-oxoadipic aciduria (1); prolidase deficiency (1); carboxypeptidase N deficiency (1); congenital nonspherocytic hemolytic anemia 7 (1); familial hypertryptophanemia (1); nuclear type mitochondrial complex I deficiency 20 (6); hydroxykynureninuria (1); leucine-sensitive hypoglycemia of infancy (1); sarcosinemia (1); Hartnup disease (1); systemic primary carnitine deficiency disease (3); propionic acidemia (2); beta-ketothiolase deficiency (1); isovaleric acidemia (1); multiple carboxylase deficiency (3); Methylmalonyl-CoA Epimerase Deficiency (1); Albinism (77); Asparagine Synthetase Deficiency (2); Aminoacylase 1 Deficiency (2); 2-Methylbutyryl-CoA Dehydrogenase Deficiency (1); Vertebral, Cardiac, Renal, and Limb Defects Syndrome 2 (1)
Further genes annotated only to more specific terms: 313
Evidence codes: ISO sequence orthology

Genes annotated directly (23):
- Cth (cystathionine gamma-lyase): ISO PMID:12574942
- Gcsh (glycine cleavage system protein H): ISO PMID:7070876
- Slc25a15 (solute carrier family 25 member 15): ISO PMID:10369256; ISO PMID:10805333
- Pcca (propionyl-CoA carboxylase subunit alpha): ISO PMID:9385377
- Secisbp2 (SECIS binding protein 2): ISO from CTD PMID:16228000
- Eif2ak4 (eukaryotic translation initiation factor 2 alpha kinase 4): ISO from CTD PMID:21239484
- Asl (argininosuccinate lyase): ISO PMID:2263616
- Nags (N-acetylglutamate synthase): ISO PMID:12594532
- Arg1 (arginase 1): ISO from CTD PMID:21239484
- Mat1a (methionine adenosyltransferase 1A): ISO from CTD PMID:7560086
- Xpc (XPC complex subunit, DNA damage recognition and repair factor): ISO from CTD PMID:9804340
- Psph (phosphoserine phosphatase): ISO from CTD PMID:14673469
- Hmgcl (3-hydroxy-3-methylglutaryl-CoA lyase): ISO PMID:8440722
- D2hgdh (D-2-hydroxyglutarate dehydrogenase): ISO from CTD PMID:15609246
- Phgdh (phosphoglycerate dehydrogenase): ISO PMID:11055895
- Pccb (propionyl-CoA carboxylase subunit beta): ISO PMID:8411997
- Slc7a7 (solute carrier family 7 member 7): ISO from CTD PMID:11544277
- Aldh6a1 (aldehyde dehydrogenase 6 family, member A1): ISO from CTD PMID:10947204
- Gclc (glutamate-cysteine ligase, catalytic subunit): ISO from CTD PMID:10515893
- Ahcy (adenosylhomocysteinase): ISO from CTD PMID:15024124
- Prodh1 (proline dehydrogenase 1): ISO PMID:12217952; ISO from CTD PMID:17412540
- Ivd (isovaleryl-CoA dehydrogenase): ISO PMID:2063866
- Gamt (guanidinoacetate N-methyltransferase): ISO from CTD PMID:15651030; ISO PMID:8651275
